Organism: Homo sapiens
Source: DGIdb

Targets (9):
- ABCC1 (ATP binding cassette subfamily C member 1 (ABCC1 blood group)): PharmGKB
- ALOX5 (arachidonate 5-lipoxygenase): PharmGKB
- CYSLTR2 (cysteinyl leukotriene receptor 2): PharmGKB
- GLT1D1 (glycosyltransferase 1 domain containing 1): PharmGKB
- LTA4H (leukotriene A4 hydrolase): PharmGKB
- LTC4S (leukotriene C4 synthase): PharmGKB
- MLLT3 (MLLT3 super elongation complex subunit): PharmGKB
- PRORP (protein only RNase P catalytic subunit): PharmGKB
- SLCO2B1 (solute carrier organic anion transporter family member 2B1): PharmGKB

Compound: Leukotriene receptor antagonists
